Gene set: PC(16:1(9Z)/20:4(8Z,11Z,14Z,17Z))
Species: Homo sapiens
Database: Harmonizome dataset HMDB Metabolites of Enzymes
Link: http://www.hmdb.ca/metabolites/HMDB08016
Set type: metabolite
Association: protein-metabolite associations by manual literature curation
Measurement: association by literature curation

Genes (77):
- ABCB4 (ATP binding cassette subfamily B member 4)
- APOA5 (apolipoprotein A5)
- ARFGAP1 (ARF GTPase activating protein 1)
- ATP10A (ATPase phospholipid transporting 10A (putative))
- ATP10B (ATPase phospholipid transporting 10B (putative))
- ATP10D (ATPase phospholipid transporting 10D (putative))
- ATP11A (ATPase phospholipid transporting 11A)
- ATP11B (ATPase phospholipid transporting 11B (putative))
- ATP11C (ATPase phospholipid transporting 11C (ATP11C blood group))
- ATP8A1 (ATPase phospholipid transporting 8A1)
- ATP8A2 (ATPase phospholipid transporting 8A2)
- ATP8B1 (ATPase phospholipid transporting 8B1)
- ATP8B2 (ATPase phospholipid transporting 8B2)
- ATP8B3 (ATPase phospholipid transporting 8B3)
- ATP8B4 (ATPase phospholipid transporting 8B4 (putative))
- ATP9A (ATPase phospholipid transporting 9A)
- BDH1 (3-hydroxybutyrate dehydrogenase 1)
- CEPT1 (choline/ethanolamine phosphotransferase 1)
- CHKA (choline kinase alpha)
- CHPT1 (choline phosphotransferase 1)
- CLC (Charcot-Leyden crystal galectin)
- LCAT (lecithin-cholesterol acyltransferase)
- LPCAT1 (lysophosphatidylcholine acyltransferase 1)
- LPCAT2 (lysophosphatidylcholine acyltransferase 2)
- LPCAT3 (lysophosphatidylcholine acyltransferase 3)
- LRAT (lecithin retinol acyltransferase)
- LYPLA1 (lysophospholipase 1)
- LYPLA2 (lysophospholipase 2)
- MOGAT2 (monoacylglycerol O-acyltransferase 2)
- PCTP (phosphatidylcholine transfer protein)
- PCYT1A (phosphate cytidylyltransferase 1A, choline)
- PCYT1B (phosphate cytidylyltransferase 1B, choline)
- PEBP1 (phosphatidylethanolamine binding protein 1)
- PEBP4 (phosphatidylethanolamine binding protein 4)
- PEMT (phosphatidylethanolamine N-methyltransferase)
- PITPNA (phosphatidylinositol transfer protein alpha)
- PITPNB (phosphatidylinositol transfer protein beta)
- PITPNM1 (phosphatidylinositol transfer protein membrane associated 1)
- PITPNM2 (phosphatidylinositol transfer protein membrane associated 2)
- PITPNM3 (PITPNM family member 3)
- PLA2G10 (phospholipase A2 group X)
- PLA2G12A (phospholipase A2 group XIIA)
- PLA2G12B (phospholipase A2 group XIIB)
- PLA2G15 (phospholipase A2 group XV)
- PLA2G1B (phospholipase A2 group IB)
- PLA2G2A (phospholipase A2 group IIA)
- PLA2G2C (phospholipase A2 group IIC)
- PLA2G2D (phospholipase A2 group IID)
- PLA2G2E (phospholipase A2 group IIE)
- PLA2G2F (phospholipase A2 group IIF)
- PLA2G3 (phospholipase A2 group III)
- PLA2G4A (phospholipase A2 group IVA)
- PLA2G4B (phospholipase A2 group IVB)
- PLA2G4C (phospholipase A2 group IVC)
- PLA2G4D (phospholipase A2 group IVD)
- PLA2G4E (phospholipase A2 group IVE)
- PLA2G4F (phospholipase A2 group IVF)
- PLA2G5 (phospholipase A2 group V)
- PLA2G6 (phospholipase A2 group VI)
- PLB1 (phospholipase B1)
- PLCD3 (phospholipase C delta 3)
- PLD1 (phospholipase D1)
- PLD2 (phospholipase D2)
- PLD3 (phospholipase D family member 3)
- PLD4 (phospholipase D family member 4)
- PLD6 (phospholipase D family member 6)
- PLSCR1 (phospholipid scramblase 1)
- PLSCR2 (phospholipid scramblase 2)
- PLSCR3 (phospholipid scramblase 3)
- PLSCR4 (phospholipid scramblase 4)
- PLSCR5 (phospholipid scramblase family member 5)
- PLTP (phospholipid transfer protein)
- PNPLA6 (patatin like domain 6, lysophospholipase)
- PTDSS1 (phosphatidylserine synthase 1)
- SCGB1A1 (secretoglobin family 1A member 1)
- SGMS1 (sphingomyelin synthase 1)
- SGMS2 (sphingomyelin synthase 2)
